Disease: Isolated bone marrow mastocytosis
Species: Homo sapiens
Database: Orphanet rare diseases and associated genes
Description: A rare subtype of indolent systemic mastocytosis characterized by isolated bone marrow involvement without skin lesions, low burden of neoplastic mast cells, and often normal or near normal serum tryptase levels. The KIT D816V mutation is present in the majority of cases.
Identifier: ORPHA:158778
Parent terms: is a Systemic mastocytosis

Associated genes (1):
- KIT (KIT proto-oncogene, receptor tyrosine kinase): disease-causing somatic mutation(s)
